XRCC1
Homo sapiens, Harmonizome dataset NURSA Protein-Protein Interactions

X-ray repair complementing defective repair in Chinese hamster cells 1. The protein encoded by this gene is involved in the efficient repair of DNA single-strand breaks formed by exposure to ionizing radiation and alkylating agents. This protein interacts with DNA ligase III, polymerase beta and poly (ADP-ribose) polymerase to participate in the base excision repair pathway. It may play a role in DNA processing during meiogenesis and recombination in germ cells. A rare microsatellite polymorphism in this gene is associated with cancer in patients of varying radiosensitivity. [provided by RefSeq, Jul 2008] (NCBI Entrez Gene Database, 7515)

Link: http://www.ncbi.nlm.nih.gov/gene/7515
Set type: interacting protein
Association: protein-protein associations by co-occurrence of proteins in complexes recovered using IP-MS
Measurement: protein complex by immuno-precipitation followed by mass spectrometry

Genes (1):
LIG3
